# negative regulation of intracellular transport (GO:0032387)

Organism: Homo sapiens
Source: miEAA, GO Annotations indirect mature

microRNAs (2):
hsa-miR-26b-5p, hsa-miR-34a-5p
